PD 407824
Homo sapiens, Probes & Drugs

Targets (21):
- PRKD1 (protein kinase D1): biochemical pActivity 5.47
- WEE1 (WEE1 G2 checkpoint kinase): biochemical pActivity 7.01
- PRKD3 (protein kinase D3): biochemical pActivity 5.47
- RORC (RAR related orphan receptor C): biochemical pActivity 4.45
- PRKCI (protein kinase C iota): biochemical pActivity 5.47
- MEN1 (menin 1): biochemical pActivity 4.85
- PRKCQ (protein kinase C theta): biochemical pActivity 5.47
- TNIK (TRAF2 and NCK interacting kinase): biochemical pActivity 9.15
- CHEK1 (checkpoint kinase 1): biochemical pActivity 7.33
- PRKCD (protein kinase C delta): biochemical pActivity 5.47
- FFP: biochemical pActivity 4.5
- PRKCB (protein kinase C beta): biochemical pActivity 5.47
- PRKCZ (protein kinase C zeta): biochemical pActivity 5.47
- FBXO3 (F-box protein 3): biochemical pActivity 4.6
- FTL (ferritin light chain): biochemical pActivity 4.55
- PRKCH (protein kinase C eta): biochemical pActivity 5.47
- PRKCA (protein kinase C alpha): biochemical pActivity 5.47
- PRKCE (protein kinase C epsilon): biochemical pActivity 5.47
- PRKCG (protein kinase C gamma): biochemical pActivity 5.47
- CDK4 (cyclin dependent kinase 4): biochemical pActivity 5.43
- KMT2A (lysine methyltransferase 2A): biochemical pActivity 4.85
